Organism: Homo sapiens
Source: Harmonizome dataset GeneRIF Biological Term Annotations
Set type: biological term
Association: gene-biological term associations from literature-supported statements describing functions of genes
Measurement: association by literature curation

Genes (17):
BTK, G6PC1, CYP21A2, PDYN, FH, FAS, IGF1R, PDGFRB, MUC1, FGFR1, G6PD, EGFR, MET, NTRK2, TGFB1, CFTR, TRPV4

Set: grouped
